GO term: oxidoreductase activity, acting on metal ions, oxygen as acceptor
Species: Gallus gallus
Database: Gene Ontology annotations
Description: Catalysis of an oxidation-reduction in which the oxidation state of metal ion is altered and oxygen acts as an electron acceptor.
Identifier: GO:0016724
Parent terms: is a oxidoreductase activity, acting on metal ions
Child terms with annotated genes: ferroxidase activity (5)
Aspect: molecular function
Evidence codes: IEA electronic annotation

Genes annotated directly (1):
- CP (ceruloplasmin): enables, IEA

Further genes annotated to more specific terms (4):
A0A8V0YWF9, FTH1, HEPH, HEPHL1
